# U2 snRNA binding

Organism: Nakaseomyces glabratus CBS 138
Source: Gene Ontology annotations
Aspect: molecular function
Evidence codes: IEA electronic annotation

Binding to a U2 small nuclear RNA (U2 snRNA).

Genes annotated directly: enables, IEA (5):
CAGL0G05115g CAGL0M00874g CAGL0J05764g CAGL0G03465g CAGL0I06721g

Identifier: GO:0030620
Parent terms: is a snRNA binding
